soluble NSF attachment protein activity
Candida albicans SC5314, Gene Ontology annotations

Binding to both N-ethylmaleimide-sensitive fusion protein (NSF) and a cis-SNARE complex (i.e. a SNARE complex in which all proteins are associated with the same membrane) and increasing the ATPase activity of NSF, thereby allowing ATP hydrolysis by NSF to disassemble the cis-SNARE complex.

Identifier: GO:0005483
Synonyms: SNAP
Parent terms: is a protein-macromolecule adaptor activity
Aspect: molecular function
Evidence codes: IBA biological aspect of ancestor

Genes annotated directly (1):
- CAALFM_CR01350CA (uncharacterized protein): enables, IBA
